Organism: Caenorhabditis elegans
Source: WormBase anatomy annotations

Genes expressed here (7):
- cnd-1 (Neurogenic differentiation factor 1): WBPaper00040986; WBPaper00031983
- egl-18 (Putative transcription factor egl-18): WBPaper00004833
- elt-6 (Transcription factor elt-6): WBPaper00004833
- hcp-3 (Histone H3-like centromeric protein hcp-3): uncertain, WBPaper00005281
- hlh-2 (Helix-loop-helix protein hlh-2): WBPaper00002826
- pes-1 (Forkhead box protein pes-1): WBPaper00040986; WBPaper00001926
- ten-1 (EGF-like domain-containing protein;Teneurin-1;Tox-GHH domain-containing protein): WBPaper00025239

Genes expressed here: WBPaper00040986 (27):
swsn-7 F16B12.6 gadr-1 isw-1 B0310.2 nfyb-1 aptf-4 lsy-27 sdc-2 glp-1 T22C8.3 mep-1 fkh-4 sea-1 nhr-2 attf-2 ceh-36 eor-1 moe-3 lin-13 egl-27 dsl-1 sdz-28 lin-1 hmg-1.2
ZK185.1 mml-1

Structure: ABprpaap
embryonic cell
Identifier: WBbt:0006253
Parent terms: is a embryonic cell
